# negative regulation of cellular macromolecule biosynthetic process

Organism: Homo sapiens
Source: Harmonizome dataset GO Biological Process Annotations
Set type: biological process
Association: gene-biological process associations from curated gene annotations
Measurement: association by literature curation

Any process that stops, prevents, or reduces the frequency, rate or extent of cellular macromolecule biosynthetic process. (Gene Ontology, GO_2000113)

Genes (1069):
HOXA7, DUSP26, HESX1, PER1, RITA1, EED, URI1, YEATS2, ZSCAN10, ATF3, SOX15, RBBP8, ZHX1, RBM15B, HSBP1, MSX2, EN1, HOPX, SBNO2, ARID1A, ZNF382, PDE2A, ARID5A, SNCA, RTF1,
GRB7, E2F7, SUFU, NF2, TBX22, TRIM71, HMGA2, CTNNBIP1, DUSP22, TGIF1, FOXN3, CDK9, ATXN1, PTH, PURA, CNOT2, ZBTB20, NOSTRIN, FASLG, IRF8, HOXA2, RRP8, GSK3A, HELLS, TOB1,
BEND6, YWHAQ, ETV7, ETV6, FXR2, PLK1, NRG1, TRAF7, EIF2AK3, FOXE1, EIF4EBP1, ZFPM2, FOXP1, SEMA4D, WWP1, MXD4, HES1, ZBTB18, RNF2, TBX20, ACD, GATA6, OLIG3, FOXJ1, SUDS3,
PLCB1, HCFC2, CHCHD3, PAF1, ACER2, XPO1, MZF1, ZNF263, ZEB1, SMAD4, SOX14, DDX5, RNF139, BCOR, MTF2, MAGED1, EIF4EBP2, CBFA2T3, ZNF256, WWC2, BIRC5, TFAP2B, HIPK2, JAK3, NRIP2,
CREM, MXD3, DNMT3B, NOTCH1, TRIM27, JUN, MAF1, SMARCC2, CBX2, PRAMEF22, XRCC6, INPP5K, ENC1, HDAC10, CEBPA, EDN1, SMARCE1, PAX2, ZHX3, ALX1, ERN2, OSR1, ZFP57, HEXIM1, AHR,
NR2C1, MBD2, EFNA1, PDCD4, WNT11, ZNHIT1, THRB, CCND1, DR1, NFX1, CEBPB, DCAF1, MT3, SOX9, ZNF93, TERF2, PAX9, PAX6, EIF2B3, CALR, CGGBP1, NR1I3, CTR9, ZNF488, HR,
PKIA, MYOCD, TAF9B, NR2E3, ATF7IP, NANOG, PIAS4, TFAP2C, FOXA2, DEAF1, RB1, ZNF540, MAF, PA2G4, CDC73, RCOR2, ZNF202, MLX, CTBP1, ZNF224, BMP2, HES3, NFIX, GSK3B, NKAP,
HEYL, NFKB1, SALL2, CIITA, MSC, IRF2, CBX6, CIC, BLM, ID1, DLX1, MACROH2A1, RSF1, RBFOX2, IREB2, TCF7L2, TAL1, WDTC1, GAPDH, PPM1F, SUPT4H1, ZP3, BCL11A, TBX15, EDNRB,
RNF168, TBX3, NELFE, NOTCH2, ANG, MTA2, SOX7, HMG20A, HSF4, FOXS1, NSD2, GDF2, CBX1, ZC3H8, AGO1, UBB, ZNF219, DAB2IP, MTA3, ID4, ASCL1, NPAS1, ZBTB33, ASXL1, ZNF593,
GCFC2, MOSPD1, SIN3B, CAPRIN2, SFRP2, ENPP7, MLIP, ZGLP1, DDIT3, MXI1, PRG3, SOX8, SIM2, KLF12, DRD3, PRAMEF1, NCOA2, SMAD2, EIF2AK1, ZFPM1, KLF5, GLIS1, KAT8, RFX3, STRAP,
NSD3, BRMS1L, GFI1B, NEUROG3, AKIRIN2, NFIL3, RBPJ, LIG3, UBP1, GTPBP4, SHOX2, TXN, ITM2B, DAPK1, BAZ2A, RAD17, ZNF746, HBZ, TAF1D, VPS72, NR2F6, ZMYND15, PID1, NFXL1, CBX7,
DACH1, ZBTB14, PRDM1, ZNF157, VAX1, CCDC85B, REL, PKIG, IFNA2, DRAP1, NKRF, TCF21, RBM15, TIMELESS, SRC, OLIG2, TSHZ3, OVOL2, CLOCK, DNAJC2, CALCA, TNRC18, ELF3, PTCH1, STRN3,
JUND, TLE1, RBL1, ZNF189, SPDEF, MEF2C, SNW1, PDX1, DEPDC1, TSPYL2, MEF2A, PEX14, HMX1, CTNNB1, EID2, MDM2, DNAJB5, BHLHE40, ZEB2, NR2E1, TNP1, ZNF345, CD38, SYNCRIP, ESX1,
FNIP1, SAP30, DNAJA3, HBE1, FOXM1, SPI1, PAWR, TBXT, NRIP1, MALSU1, POU4F2, HOXB4, SUV39H2, MDFI, RFC1, SIX5, NFIA, SMARCA4, RARB, KCNIP3, SMAD3, CTBP2, FBXW7, CBY1, BRCA1,
ENPP1, KDM1A, YAF2, UBE2I, IRF3, MAP3K10, USP3, FLCN, WT1, TSC1, TBX2, BACE2, TP63, TBP, PPARGC1B, USP47, PCGF6, INSM1, MDM4, FOXF1, PHB1, UBE2D3, BTAF1, JARID2, FGFR2,
KMT5A, H1-5, VEGFA, PRAMEF16, KAT6A, FST, PHB2, CDKN1B, ANKRD2, MACROH2A2, RUNX3, NR1I2, DDX3X, ZNF254, CPEB3, MITF, C1D, LIMD1, BMPR2, PARP1, TP53, DLX2, GRB10, ATRX, SMARCA2,
UXT, BTG2, GLI3, LRP8, MED1, ZBTB32, FMR1, HDAC1, AGO4, ZNF8, NKX2-5, SIN3A, UHRF1, HEXIM2, VDR, TRIM29, ETS2, SKOR1, SNAI2, ZNF217, NR2F1, C1QBP, VLDLR, PRMT5, CBX3,
FGFR1, ESR2, RAMP3, KDM4A, HOXD9, RPS14, ATXN1L, ZBTB4, SOX10, NOC2L, ZBTB7A, RYBP, SMURF2, FNIP2, NR1H2, PATL2, USP9X, HHATL, POU2F1, RLIM, YLPM1, SCGB1A1, CUX1, BCL3, GPS2,
CUX2, FOXK1, CIRBP, CIPC, AATF, YY1, CDAN1, MKX, ZNF431, POU3F3, EHMT1, PROP1, ASXL2, FZD1, GLIS2, OSR2, TCF7L1, NANOS3, JUNB, GLIS3, NR1D2, ZNF268, PTPRK, COPS2, SHH,
TSG101, TRIM37, SREBF2, HOMEZ, SOX3, RASD1, MTDH, MAEL, ZNF136, MXD1, FOXP3, SNAI1, GFPT1, NRARP, EIF2B1, ANKRD33, TBPL2, EAPP, HELT, SALL4, NELFCD, EPC1, SMYD2, TRIM24, RPS27A,
HMBOX1, ENO1, NR0B1, KAT6B, CRY2, CREBBP, NR1H4, ORC2, BCL7A, NEDD4, RECQL5, LCOR, GJA1, DLL4, DNMT1, PAX4, TSC22D4, ZFHX3, HAT1, CRYM, ELK3, LGR4, SELENOS, SET, ZGPAT,
ZBTB42, ZBTB1, PML, BANK1, FHL2, HDAC6, CAPRIN1, PAIP2B, TFAP2A, FXR1, LHX9, PRAMEF6, YWHAB, GFI1, AGO3, GCLC, TGFB3, ZNF703, ATR, STAT6, MAP2K5, LPIN1, CDK5, EZH2, PRAMEF15,
LOXL3, GATA3, ANKRD1, SMYD1, PPARD, UBE2D1, TCF3, SFRP1, EZH1, RELA, TNRC6A, TGFB1, CELF1, RPL13A, TBL1X, CBX4, FEZF1, PIF1, MYC, PROX1, ATP8B1, ADIPOQ, LHX1, ZNF496, BHLHE22,
ZFP90, CREBZF, PASK, RXRA, BTRC, ZNF282, DEDD2, IRF2BPL, HOXD8, BCL6, POT1, GIGYF2, ELK4, TNFRSF4, SREBF1, SOX5, MAPK15, MYB, BACH2, NANOS1, DNAJC17, SATB1, DACT1, HDAC2, PPID,
PAX5, PRMT2, TBX6, TAF1C, MBD1, MDFIC, AGO2, WNT10B, E2F6, EIF4E2, NKX6-2, ZMYND8, TAF7, ZRANB3, XCL1, FGFR3, MEIS2, BASP1, TRIM28, UBR2, PPARG, FOXC2, OTUD7B, SMARCA5, EIF3E,
RBBP7, GLI2, HNF1B, AURKB, ID3, ARHGAP35, SIRT7, SKOR2, XRCC5, TCEAL7, IKZF4, UBA52, REST, IGF2BP2, SMAD7, NODAL, ZNF91, GMNN, TWIST1, PRRX1, MED25, TTF1, NANOS2, BATF3, TCEAL1,
WWC1, OVOL1, SAMD4A, CDX4, RBM4, CBFA2T2, FOXA1, MAD2L2, CDKN2A, TAGLN3, SIRT4, MAGEA1, TBX18, ISL1, CPEB1, PRDM6, PURB, DAXX, SMC3, FOXO1, PRMT6, THAP7, HMGB1, FOXP2, FOXD3,
IRF1, PSMD10, NFATC4, NACC1, RING1, UBC, RIPPLY3, ACVRL1, TAF1A, FGF9, CIART, BAHD1, SIX3, SCRT2, MECOM, DICER1, ZBED6, KANK2, DUSP1, TERF1, PHF12, KDM2B, SMO, HSF1, PDS5A,
CDK5R1, BPTF, HDAC8, NKX3-2, MECP2, ARID4A, FOXP4, ZBTB16, SLA2, DAPK3, JAZF1, MPHOSPH8, ZNF536, TCERG1, PPM1A, HEY1, NFE2L3, HOXB3, NFIC, YBX2, TMEM59, MBD3, MTERF3, SIRT1, PATZ1,
EIF2AK2, PLK3, PRAMEF2, ZNF366, TCF25, PSEN1, TCP10L, LDB1, PAX3, CHD8, BRCA2, STAT1, CHEK2, WNT5A, MEPCE, HMGB2, SNX6, SIX1, RELB, ZNF350, WWTR1, PSMC5, SOX17, JDP2, RIOX1,
SORBS3, KHDRBS1, SKIL, NACC2, PDGFB, GZF1, MNT, AEBP1, LOXL2, SFMBT1, CAV1, TRIB3, SFPQ, ETV3, PRDM5, NOG, HDAC3, TP73, GABPA, HDAC7, RREB1, ATN1, TRPS1, VAX2, KLF4,
NKX2-1, PRAME, PRDM16, SUV39H1, IFNL1, CENPF, HBEGF, ZNF423, PEX2, ZBTB38, RNF8, PFDN5, ZNF281, FOXH1, NCOR2, SUZ12, ZNF148, BCL6B, FOXL2, ELANE, RIOX2, SAP130, HIC1, DMRT1, DDX20,
TNFSF4, CNOT1, CITED2, LMCD1, POU1F1, HMGA1, CIRSR, AHRR, SIX4, DLX4, PSPC1, BMP4, IGFBP5, SETDB1, KDM5C, SPEN, EHMT2, EIF2B5, HNRNPA2B1, PRDM8, HDAC9, HDAC5, ZMYND11, SOX18, E2F1,
KCTD1, ZHX2, USP2, FOXO3, CDC6, STAG2, HCRT, CD36, HAND1, PRDX5, CHMP1A, DAB2, L3MBTL1, NEDD4L, PIAS1, HEY2, HES2, DMAP1, SAMD11, TLE5, WWP2, TLE2, TDG, TNRC6C, BMP7,
HIVEP1, CAPN3, DKK3, TWIST2, WNT4, ID2, NSD1, LANCL2, SETDB2, NCOR1, TLE4, SALL1, IKZF1, LRRFIP1, HNRNPAB, GATA1, RARG, CBX8, EIF2AK4, HES5, S100A1, NFKB2, TIA1, SATB2, ESRRA,
TIPIN, MYF6, NR2F2, CREB1, HUS1, RUNX1T1, YBX1, FZD8, HDGF, ZIC2, VHL, LMO1, DNMT3L, ILF3, TXNIP, CBX5, IFI16, IRF7, EIF4A3, YBX3, HDAC4, HIF1AN, KLF11, DAP, TFAP4,
RCOR1, ZNF639, CITED1, RPS6KA5, KAT5, MESP1, DMBX1, BRD7, SP3, SOX2, NKX3-1, DEDD, LEFTY1, PER3, LEP, ARID5B, SCMH1, ZFP36, HES7, CC2D1B, PRAMEF17, HSPA8, AJUBA, PER2, CRY1,
LEF1, N4BP2L2, CHEK1, ABCA7, GATAD2A, SUMO1, DOT1L, TRAF6, ZNF205, TFDP2, E4F1, SKI, ING4, MSX1, THRA, NR6A1, PAIP2, EOMES, BARX2, ASCL2, GSC, PRDM13, MYBBP1A, FLNA, AXIN1,
KDM5B, TINF2, OGA, TRIM11, CELA1, S100A11, IL4, SUPT5H, SOX11, GATA2, CPEB2, SCRT1, ZNF24, NONO, RFX5, KMT2D, GREM1, COMMD7, EID1, TBL1XR1, ZNF675, CTCF, TNF, FOXG1, BHLHE41,
NR1D1, UIMC1, NDUFA13, FOSB, IFI27, FOXD1, NR0B2, RARA, BCLAF1, MEN1, CDX2, BMAL1, MUC1, NELFB, E2F8, SMC1A, LIMS1, NR1H3, TPR, NFATC2, KLF10, SP100, GAS6, EIF2B4, PCGF2,
NELFA, ZKSCAN3, ARX, IGF2BP3, NAB1, FABP4, HOXC8, STAT3, SIRT5, FERD3L, TAF3, MLXIPL, IFNG, TRIM33, CC2D1A, EGR1, MYPOP, EREG, BRMS1, DKK1, BACH1, MRE11, ERF, PINX1, ZNF174,
POU4F1, HHEX, RACK1, RIPPLY1, EPRS1, WWC3, PAXBP1, ZNF253, NAB2, PBXIP1, CELF4, FEZF2, SCX, HIC2, TSC22D3, PPP1R13L, PHF14, EP300, PPARA, HDGFL1, NIPBL, TAF1B, SOX6, SIRT2, ZNF12,
TFCP2L1, RUNX2, AEBP2, SRP9, PRICKLE1, DNMT3A, IGF2BP1, HCFC1, CERS1, CDKN1C, HINFP, NCK1, EIF4EBP3, IGBP1, FOXF2, WAPL, NKX6-1, FBXW11, ZNF425

Link: http://amigo.geneontology.org/amigo/term/GO:2000113
